Organism: Homo sapiens
Source: Gene Ontology annotations
Aspect: biological process
Further genes annotated only to more specific terms: 1384
Evidence codes: IDA direct assay; IEA electronic annotation; IMP mutant phenotype

Genes annotated directly (4):
- ACER3 (alkaline ceramidase 3): involved in, IDA PMID:20068046
- CRYAB (crystallin alpha B): acts upstream of or within, IMP PMID:23542032
- ZDHHC17 (zDHHC palmitoyltransferase 17): involved in, IDA PMID:27911442
- CASP6 (caspase 6): involved in, IDA PMID:27911442

Genes annotated directly: involved in, IEA (4):
CNTF, TIGAR, HSPA8, SLC7A11

GO term: regulation of programmed cell death
Any process that modulates the frequency, rate or extent of programmed cell death, cell death resulting from activation of endogenous cellular processes.
Identifier: GO:0043067
Parent terms: is a regulation of cellular process
Regulates: regulates programmed cell death
Child terms with annotated genes: regulation of apoptotic process (1331); positive regulation of programmed cell death (513); negative regulation of programmed cell death (825); regulation of programmed necrotic cell death (45); regulation of ferroptosis (34); regulation of hydrogen peroxide-mediated programmed cell death (18); regulation of autophagic cell death (4); regulation of cornification (1)
